Organism: Schizosaccharomyces pombe
Source: Gene Ontology annotations
Aspect: biological process
Evidence codes: IGI genetic interaction; IMP mutant phenotype

Genes annotated directly (5):
- clp1 (Cdc14 family protein phosphatase Clp1): involved in, IGI with bgs1 PMID:11448769; IMP PMID:15265986; IMP PMID:16085489
- sid2 (serine/threonine protein kinase (NDR family) Sid2): involved in, IMP PMID:16085489
- wee1 (protein kinase Wee1): involved in, IMP PMID:10704373
- rad24 (14-3-3 protein Rad24): involved in, IMP PMID:16085489
- ase1 (antiparallel microtubule cross-linking factor Ase1): involved in, IGI with cdc7 PMID:15647375

GO term: mitotic cytokinesis checkpoint signaling
A signaling process that contributes to a mitotic cell cycle checkpoint that detects a defect in cytokinesis and prevents further rounds of nuclear division until cytokinesis is completed.
Identifier: GO:0044878
Synonyms: mitotic cytokinesis checkpoint; signal transduction involved in mitotic cytokinesis checkpoint; signaling pathway involved in mitotic cytokinesis checkpoint; signalling cascade involved in mitotic cytokinesis checkpoint
Parent terms: is a mitotic cell cycle checkpoint signaling; is a negative regulation of G2/M transition of mitotic cell cycle
